Organism: Candida parapsilosis CDC317
Source: Gene Ontology annotations
Aspect: molecular function
Evidence codes: IEA electronic annotation

Genes annotated directly: enables, IEA (10):
- RPL9B (60S ribosomal protein uL6)
- CPAR2_212840 (mitochondrial 54S ribosomal protein uL16m)
- RPF1 (rRNA-binding ribosome biosynthesis protein)
- CPAR2_803700 (snoRNA-binding rRNA-processing protein)
- MRP17 (mitochondrial 37S ribosomal protein bS6m)
- MRPL6 (mitochondrial 54S ribosomal protein uL6m)
- CPAR2_202200 (mitochondrial 37S ribosomal protein uS4m)
- CSI2 (Csi2p)
- RPS9B (40S ribosomal protein uS4)
- IMP4 (snoRNA-binding rRNA-processing protein)

Further genes annotated to more specific terms (1):
- PZF1 (Pzf1p)

GO term: rRNA binding
Binding to a ribosomal RNA.
Identifier: GO:0019843
Parent terms: is a RNA binding
Child terms with annotated genes: 5S rRNA binding (1)
